amelogenesis imperfecta type 1H
Drosophila melanogaster, Alliance of Genome Resources disease annotations

An amelogenesis imperfecta that has material basis in homozygous or compound heterozygous mutation in the integrin beta-6 gene (ITGB6) on chromosome 2q24.

Identifier: DOID:0110064
Synonyms: AI1H; amelogenesis imperfecta type IH; ITGB6-related condition
Parent terms: is a autosomal recessive disease; is a amelogenesis imperfecta
Evidence codes: IEA electronic annotation

Associated genes (1):
- mys (myospheroid): implicated via orthology, IEA based on ITGB6 (Hsa)
